microRNA set: SLC6A7
Species: Homo sapiens
Database: miEAA, NPInter mature

microRNAs (9):
- hsa-miR-1275
- hsa-miR-1291
- hsa-miR-1321
- hsa-miR-143-3p
- hsa-miR-149-3p
- hsa-miR-29b-1-5p
- hsa-miR-3154
- hsa-miR-3156-5p
- hsa-miR-491-3p
